Transcription factor: ZNF207 (zinc finger protein 207)
Species: Homo sapiens
Database: TransmiR v3, ChIP-seq

Level 1: binding at a predicted promoter (14):
- hsa-mir-3648-1
- hsa-mir-4477b
- hsa-mir-3648-2
- hsa-mir-12136
- hsa-mir-10396a
- hsa-mir-6796
- hsa-mir-10401
- hsa-mir-6724-2
- hsa-mir-6724-4
- hsa-mir-4477a
- hsa-mir-10396b
- hsa-mir-6724-1
- hsa-mir-6724-3
- hsa-mir-8089

Level 2: binding at a promoter supported by high-throughput data (2):
- hsa-mir-6766
- hsa-mir-1909
